GO Cellular Component 2018
Organism: Drosophila melanogaster
Source: FlyEnrichr
Each entry lists genes annotated to a Gene Ontology cellular component.

## RISC complex (GO:0016442)
Genes: Tudor-SN, vig, Fmr1, AGO2, bel, r2d2, Dcr-1, Dcr-2

## RISC-loading complex (GO:0070578)
Genes: Taf11, AGO2, r2d2, Dcr-1, Dcr-2

## AP-2 adaptor complex (GO:0030122)
Genes: AP-1-2beta, Hip1, VAChT, AP-2alpha, CG8176, AP-2mu, AP-2sigma

## type Is terminal bouton (GO:0061177)
Genes: pum, jeb, Fak, Alk, Abp1, Csp

## type Ib terminal bouton (GO:0061176)
Genes: pum, jeb, dlg1, Fak, Alk, Abp1, Csp, DCTN1-p150

## CHRAC (GO:0008623)
Genes: Chrac-16, Acf, Chrac-14, Iswi, Top2

## spectrosome (GO:0045170)
Genes: CycA, beta-Spec, vas, hts, Ank, bam, alpha-Spec

## protein kinase complex (GO:1902911)
Genes: Ask1, png, plu, gnu, InR

## Cul3-RING ubiquitin ligase complex (GO:0031463)
Genes: Roc1b, Roc1a, KLHL18, Cul3, klhl10, BTBD9, Roc2, gcl

## transcription factor TFIIIB complex (GO:0000126)
Genes: Tbp, Brf, Trf, Bdp1, Trf2

## chaperonin-containing T-complex (GO:0005832)
Genes: CCT4, CCT3, CCT2, CCT1, CCT8, CCT7, CCT6, CCT5

## U6 snRNP (GO:0005688)
Genes: LSm7, CG2021, CG6610, CG10418, CG9344, CG17768, LSm3

## Cul2-RING ubiquitin ligase complex (GO:0031462)
Genes: Roc1b, Roc1a, CG12084, Cul2, slim, EloC, Roc2, Dora

## nucleolar ribonuclease P complex (GO:0005655)
Genes: Rpp21, Rpp30, Pop4, Pop1, Rpp20, Pop5

## rough endoplasmic reticulum (GO:0005791)
Genes: Pdi, ninaE, Sec61alpha, PQBP1, CG15651, TRAM

## endoplasmic reticulum lumen (GO:0005788)
Genes: CG2852, CG6766, boca, Eogt, CG31139, rumi, Hsc70-3, ninaA

## integral component of peroxisomal membrane (GO:0005779)
Genes: Fis1, Pex12, CG8303, PMP34, CG5065

## inner dynein arm (GO:0036156)
Genes: Dnah3, Dhc36C, Dhc16F, Dhc98D, Dnali1, Dhc62B, kl-2

## mitochondrial alpha-ketoglutarate dehydrogenase complex (GO:0005947)
Genes: CG5214, Dbct, BckdhB, Ogdh, CG33791, CG7430, BckdhA

## ELL-EAF complex (GO:0032783)
Genes: Cdk9, CG8229, ear, Ice2, CycT, Ice1, Eaf, lilli

## microvillus (GO:0005902)
Genes: boss, Cad74A, Cad99C, ck, prom, chp, Cln3, WASp

## NURF complex (GO:0016589)
Genes: Nurf-38, Caf1-55, Iswi, CG33695, E(bx)

## NuRD complex (GO:0016581)
Genes: HDAC1, Mi-2, MEP-1, simj, Caf1-55, MBD-like, MTA1-like

## perinuclear endoplasmic reticulum (GO:0097038)
Genes: S, Osbp, Catsup, Xport-A, ninaE, Cnx99A

## striated muscle thin filament (GO:0005865)
Genes: bt, sals, DAAM, up, Chd64

## microvillus membrane (GO:0031528)
Genes: trp, boss, PIP5K59B, Cln3, trpl

## acroblast (GO:0036063)
Genes: Zw10, brun, rod, Cog7, gammaCOP

## sarcoplasm (GO:0016528)
Genes: Tm1, DAAM, yuri, Itpr, Nep4, SERCA, Syt7

## spindle pole centrosome (GO:0031616)
Genes: nudE, vih, Lis-1, aurB, DCTN1-p150, aurA

## signal recognition particle (GO:0048500)
Genes: Srp9, Srp14, Srp68, SsRbeta, Srp54k, Der-1, Srp72, Srp19

## meiotic spindle midzone (GO:1990385)
Genes: borr, Det, Incenp, aust, aurB

## mitotic spindle midzone (GO:1990023)
Genes: Klp67A, Moe, Det, polo, pav, Incenp, Slik

## chromosome passenger complex (GO:0032133)
Genes: borr, Det, Incenp, aust, aurB, aurA

## dystrophin-associated glycoprotein complex (GO:0016010)
Genes: Dg, Dys, Dyb, Syn2, Syn1

## Rb-E2F complex (GO:0035189)
Genes: Rbf, E2f1, E2f2, Dp, Rbf2

## intercalary heterochromatin (GO:0005725)
Genes: Pc, z, SuUR, Su(z)2, E(Pc), Psc

## cytoneme (GO:0035230)
Genes: dpp, Nrg, btl, dia, Egfr, caps, tkv

## smooth septate junction (GO:0005920)
Genes: l(2)gl, cora, Tsp2A, Fas3, Ssk, dlg1, mesh

## cell projection cytoplasm (GO:0032838)
Genes: Fmr1, Khc, Dhc64C, Nab2, DCTN2-p50, DCTN1-p150

## anchored component of plasma membrane (GO:0046658)
Genes: bou, GNBP1, Gfrl, Mipp1, CG6462, twit, chp, Tsf2

